Gene list: Macrophage markers Mus musculus WP2271
Species: Mus musculus
Database: Enrichr library WikiPathways 2016
Set type: genes taking part in a curated pathway
Resource: http://www.wikipathways.org/index.php/Download_Pathways

Genes (9):
Cd14, Cd163, Cd68, Cd74, Cd83, Cd86, F3, Lyz1, Rac2
